Phenotype: normal pre-tRNA level during nitrogen starvation
Species: Schizosaccharomyces pombe
Database: PomBase single-locus phenotype annotations
Description: A cell phenotype in which the amount of one or more transfer RNA precursor(s) (pre-tRNA) measured in a cell that is subject to nitrogen starvation is normal (i.e. indistinguishable from wild type). Total pre-tRNA or a specific pre-tRNA may be affected.
Identifier: FYPO:0006750
Synonyms: normal pre-tRNA level during nitrogen depletion; normal pre-tRNA level during nitrogen deprivation; normal pre-tRNA transcript level during nitrogen starvation; normal transfer RNA precursor level during nitrogen starvation; normal tRNA primary transcript level during nitrogen starvation
Parent terms: is a normal RNA level during nitrogen starvation

Genes whose perturbation gives this phenotype (1):
- tor2 (TORC1 serine/threonine protein kinase Tor2): tor2-s69 (unknown, Not assayed or wild type, transcript expression level) PMID:29330317
